Transcription factor: JAZF1 (JAZF zinc finger 1)
Species: Homo sapiens
Database: ChEA3, ARCHS4 co-expression library
Content: the 300 genes whose expression follows the factor's most closely across public RNA-seq samples

Co-expressed genes (300):
SLC25A37, DMTN, EPB42, MARCHF8, TRIM10, SNCA, TRAK2, OR7H2P, ANK1, SPTB, SPTA1, CPEB4, KAT2B, OSBP2, HEMGN, MARF1, FBXO7, FECH, FHIP2A, EPB41, HBD, BNIP3L, ALAS2, TENT5C, TMCC2,
IDS, RBM38, DCAF12, GYPC, TCP11L2, TLCD4, KLF9, NATD1, RIOK3, MKRN1, PHOSPHO1, SSH2, SLC4A1, GLT1D1, SERINC1, MXI1, STRADB, IQSEC1, RNF10, LYST, RASSF2, GNG2, HERC1, TSPO2, YPEL3,
MTMR3, GYPA, PHB1, MNDA, NDFIP1, R3HDM4, TLR8, MXD1, FOXO3, HBB, NLRP1, ITM2B, HRH2, ADGRE3, LRRK2, AHCY, SLC25A39, ABCB10, KIAA0513, SMAP2, HBA1, TRANK1, KLF13, EVI2B, PJA2,
SGMS1, ADIPOR1, ABTB1, CR1, RPL10A, AHSP, MIMS2, KDM7A, MEGF9, GCA, IMPDH2, SCG3, BPGM, MYO1F, YOD1, RCAN2, FPR2, NFAM1, ALOX5, PA2G4, PPP2R5B, FGR, PAM, TNFRSF10C, NCF2,
USP15, P2RY13, WDR26, BTG4, CBX7, HCK, ARRB2, LILRB3, PRMT1, PAICS, SNRPB, YPEL4, PTPRJ, EIF4E3, RPL8, SIRPB1, RPS10, OOSP2, CXCR2, VNN2, RASGRP4, NME2, HNRNPAB, SMCHD1, RPS18,
FPR1, RPL12, XK, CEACAM3, RCC1, CTSS, SORL1, NIBAN1, UBXN6, RTN1, ERMAP, REC114, PLXNC1, ARHGAP30, CFP, PLPPR2, PROK2, PICALM, NCOA4, RPLP0, ERFE, WAS, TRIM58, CXCR1, HECTD4,
FMNL1, RESF1, PPP3R1, CLEC7A, OR2W3, TUFM, PREPL, RUNDC3A, FYB1, SIRPB2, RUVBL2, CYTH4, OOEP, GPCPD1, HBA2, ZNF840P, TXNIP, CCT3, GDF9, TLR4, RIPOR2, ZBTB18, CFAP58, NME1, PTPRC,
SNRPGP5, ATP6V1A, RPS17, TRIM77, TECPR2, WNK1, CALM1, WEE2, LILRA1, RANBP10, RPS2, FGL2, WIPF1, TYMS, SNRPD2, LRRC25, OGFRL1, TBCEL, PPP1R14B, LILRA6, XRN1, JPT2, RNF11, C1QBP, RHCE,
FOXO4, DNAJC6, LPIN2, LILRB2, LSM4, FFAR2, MCM7, BLVRB, ATP6V1B2, FAT1P1, LYN, SCN2A, HCG27, RPL29, TMOD1, TLR1, FCGR3A, SIGLEC5, HSPD1, NCF1B, PTK2B, TMX4, TMEM154, FHDC1, PPM1A,
STXBP1, CLCN4, TRIM28, VAMP2, MCM3, RPS5, KEL, PYCR1, ZNF25, NHSL2, FCN1, ADGRG3, SNAP91, NLRP9, EIF5A, MAST3, AKNA, GYPB, OSCAR, DDX60L, PLCL2, FRY, ATP2A3, SLFN14, TRAP1,
IL17RA, DPEP2, LILRA2, TAL1, BEX1, GPSM3, NUDT4, HLA-E, MPEG1, GLIPR2, ALAD, RPSA, RANBP1, MDH2, JAML, ZWINT, MARCHF1, PHF21A, RAP1GAP2, LBH, FAM53B, ELF1, LMNB2, DDX4, SYNJ1,
FCGR3B, PRDX1, SIRPA, TRIM77BP, SPI1, NLRC4, DPPA5, AK2, THEMIS2, RPL7A, APBB1, IL6R, RPL18, RTN3, NACA, SCG5, EFHD2, NAPB, SNX18, ZDHHC18, CYRIA, SH3GL2, ADGRE5, RPS6, VPS41
